Organism: Homo sapiens
Source: Gene Ontology annotations
Aspect: biological process
Further genes annotated only to more specific terms: 1770
Evidence codes: IEA electronic annotation

Genes annotated directly (3):
- HTR6 (5-hydroxytryptamine receptor 6): involved in, IEA
- PRKD1 (protein kinase D1): involved in, IEA
- PRKD2 (protein kinase D2): involved in, IEA

GO term: positive regulation of signaling
Any process that activates, maintains or increases the frequency, rate or extent of a signaling process.
Identifier: GO:0023056
Synonyms: positive regulation of signalling process
Parent terms: is a regulation of signaling; is a positive regulation of biological process
Regulates: positively regulates signaling
Child terms with annotated genes: positive regulation of receptor recycling (14); positive regulation of signal transduction (1584); positive regulation of hormone secretion (142); positive regulation of synaptic transmission (136); positive regulation of Wnt protein secretion (4)
